GCIY
Homo sapiens, Harmonizome dataset COSMIC Cell Line Gene Mutation Profiles

A immortal human stomach-derived cell line cell that has the characteristics: Stomach cancer (Borrmann IV). Mutin, CA19-9, CEA, alphafetoprotein positive Cell growth is slow. (Cell Line Ontology, CLO_0050793)

Set type: cell line
Association: gene-cell line associations by mutation of gene in cell line
Measurement: gene mutation by data aggregation

Genes (425):
TRRAP, OR2B3, DEUP1, THRA, DNAH12, LRIT1, ZNF311, IL17RD, OR5K4, MYOM3, FZR1, CARS1, MEGF11, KLK3, BRIP1, SZT2, TRPV5, FKBP15, TRIM64C, DSE, XIRP2, NECAB1, CYP4Z1, VLDLR, ARMC10,
HLA-F, BRWD1, TP73, EPS8, ADM2, GZF1, BRD8, KIF26A, SGCE, NEMF, TMPRSS7, MAP3K14, IGSF10, TRIT1, NBAS, DCAF4L2, CDHR5, NBPF14, PCDH15, NT5DC2, SLIT3, SETD2, SLC4A8, FSHR, POLRMT,
TPRA1, XIAP, SHOC2, KDM5A, CSAG1, VWA5B2, PSD2, NAT10, ADAMTS7, LRIG1, PAPPA, GPR75, NF1, CCNG2, ABI3BP, HSPG2, TULP3, TLR5, PLXNB2, FRMPD4, UBE3C, PLEKHH3, MEGF10, TG, MC4R,
EIF4G1, ATPSCKMT, BAP1, MUC17, WDPCP, LGR6, MLLT10, SPTBN5, TMEM178A, SH3PXD2B, HLA-C, FLYWCH1, AKAP4, ZNF581, FBXL7, SERTAD4, CHTOP, ALCAM, IGSF8, SDK1, PKP3, DEF6, PCNT, ILK, KRT25,
ARL5A, KMT2D, POLN, OR8S1, PRDM6, FGD6, MAGI1, YTHDF2, TAS1R3, THADA, PKP1, ZNF701, ELOA2, ABCA7, SLC12A4, TMEM200A, SMARCC1, OR12D3, PLEC, BICC1, VKORC1L1, APP, USP34, RTP4, RASGRP2,
TRIM37, NCKAP5, TTLL10, TERF1, PLEKHA8, SLC35G5, AOC3, SLC25A35, KLHL25, LILRB5, RUFY1, ZP4, LIN7A, SEC23IP, RYR1, FHDC1, PCDHB16, SHPRH, OR7A5, KNTC1, SNRNP200, GNAI3, NRXN2, FMO6P, ADAMTS10,
TRPV1, MYO10, ACLY, MST1, SMARCA4, FCAR, TRERF1, P2RX3, PTCHD3, FLT1, IFRD1, IRAK1, RETSAT, ZNF423, RBP3, FOLR3, ERBB2, INTS1, RIMBP2, CRTAC1, PRRC2C, SMOC1, EXOC3L1, CKAP5, NBPF10,
PCNX4, ELOB, TP53, TUT1, CSMD1, SLC9A9, RHBDF2, NF2, PCDH17, FAM182A, UXS1, P2RX5, REPS1, ROBO2, CEP250, DNAH1, POGZ, PGLYRP4, PTPRZ1, SNAI2, SRSF4, RELN, EPPK1, ZNF543, ZNF19,
ZCCHC8, RMDN1, FCRLB, TMEM234, SLC36A4, SCIN, ZNF549, OR5T3, UBE2O, KRTAP10-6, MYH14, SSC5D, MAPK3, ADPGK, LAMA4, ZFYVE9, ANKH, CDCA8, KRT31, ADAMTS9, GABRB1, LMBRD2, CNTNAP2, TTN, CD109,
LCMT2, MOV10L1, ANKRD20A20P, ANKRD26, COL8A2, CFAP45, TNS3, SPMIP8, DNMBP, MYLK, ZNF57, PRR12, PFKM, DHTKD1, ZMYND8, RRS1, ADAMTS17, ZNRF4, LAMB2, COL4A6, ZNF251, NLGN1, USP47, DDX5, GPR108,
HK2, PNOC, AMER3, TMTC1, MIB2, HYCC1, PSMA1, OR13C3, NCK2, MAP1B, SLC68A1, REXO4, SBF1, SEC14L1, ZNF33A, ATP8B3, NAMPT, OR5W2, PPP1R16A, ZFTRAF1, TPR, CCDC157, ARHGAP4, DDX12P, EIF5A,
XYLT2, ADAMTS14, TECPR2, CENPB, TTF1, HLCS, NR6A1, SLC24A5, ACTN2, LCN12, SOX5, LMO7, IDE, DPY19L4, RBM20, NBEAL1, ALG6, FHIP2A, KIAA1614, NR2C2, DAGLA, KIR3DL1, FAM86B1, TSC22D4, TSEN2,
KMT2C, FERD3L, TMEM255B, IGSF5, SV2A, MPHOSPH9, LTBP4, TLX3, FSCN1, BUD31, PLEKHG5, MAML1, ELK1, LRP1B, CHD9, ZSCAN1, TESMIN, AHCYL2, RGS2, CDC25B, MYNN, IGFALS, ZNF568, CSE1L, SGSH,
ADAM7, ZNF347, DDI1, ADSS1, PRUNE2, HS3ST2, ADGRG6, TLL2, SLCO2B1, RSPO2, THUMPD3, FHIP2B, ZBTB37, PCDHA8, CBLL1, ABHD14A, ANKRD13C-DT, PDE4DIP, CALHM3, CAST, LTF, TBL3, TMEM79, CDH1, NTF4,
ROR2, MBTPS1, VNN2, ABCC5, NOC3L, PCDHB4, ZNF205, SPAG17, OR52N2, MAP2, ARHGAP17, ANKRD30A, KRABD3, PLXNA2, ART1, PCLO, CFTR, TUBGCP6, SCN5A, TRMU, SDHB, CCDC66, MICALL2, PWP2, HMGCS2,
SEMA6D, KRTAP10-9, USH1C, NECTIN2, BLTP1, MAPKBP1, ASCC1, CD40, FCGBP, FCHSD2, EFR3A, VWF, ATP2B4, PIK3C3, POLR3D, CLIC2, KLHL15, SCN2A, MUC19, LRRC10, OR10G8, BNIPL, INTU, DAB2, WASH3P,
DUOX2, OBSCN, SHISA4, B3GNT2, SEC16A, ELMO1, PLXNA1, NEB, ARHGEF10L, USP48, LONP1, CA11, ITGA11, CACNA1I, KLHL20, CPAMD8, ZNF43, ZC3H12A, PMS2P3, FAM193A, RYR2, USP54, PCDHB5, INTS14, DNAI1
